Organism: Mus musculus
Source: Enrichr library CellMarker 2024
Set type: marker genes of a cell type
Resource: http://bio-bigdata.hrbmu.edu.cn/CellMarker/

Genes (38):
Adamdec1, Calca, Cdh5, Cldn5, Dyrk4, Edn3, Eng, Ermap, Flt1, Foxl2, Gata5, Icam1, Icam2, Ifngr1, Il13ra2, Il3ra, Itgbl1, Krtdap, Lgr5, Mcam, Mymk, Ndnf, Nos3, Pcsk1, Rad54b,
Rflna, Slc19a3, Slc2a1, Slco1c1, Smc1b, Sox15, Sprr2b, Tmem132e, Ush1g, Vcam1, Vwf, Wnt9b, Zic3

Set: Endothelial Cell Blood Vessel Mouse
